# enlarged prostate gland dorsolateral lobe

Organism: Mus musculus
Source: Mouse Genome Informatics, Mammalian Phenotype annotations of single-gene genotypes

increased size of the rodent prostate lobe that lies in the triangular area between urethra and seminal vesicle

Genes whose perturbation gives this phenotype (1):
- Msmb (beta-microseminoprotein): Msmb<tm1Xuan>/Msmb<tm1Xuan> PMID:15674347

Further genes annotated to more specific terms (5):
- Acp3 (acid phosphatase 3)
- Pten (phosphatase and tensin homolog)
- Cyp19a1 (cytochrome P450, family 19, subfamily a, polypeptide 1)
- Elac2 (elaC ribonuclease Z 2)
- Nkx3-1 (NK3 homeobox 1)

Identifier: MP:0009739
Synonyms: enlarged dorsolateral prostate; increased prostate gland dorsolateral lobe size
Parent terms: is a abnormal prostate gland dorsolateral lobe morphology
Child terms with annotated genes: increased prostate gland dorsolateral lobe weight (1); prostate gland dorsolateral lobe hyperplasia (5)
